CHCHD4
Homo sapiens, miEAA, miRTarBase mature

microRNAs (32):
hsa-miR-1304-5p, hsa-miR-136-5p, hsa-miR-199a-5p, hsa-miR-199b-5p, hsa-miR-219b-3p, hsa-miR-296-5p, hsa-miR-302f, hsa-miR-3116, hsa-miR-3672, hsa-miR-3690, hsa-miR-378a-3p, hsa-miR-4302, hsa-miR-4633-5p, hsa-miR-4638-3p, hsa-miR-4676-5p, hsa-miR-4743-5p, hsa-miR-4781-3p, hsa-miR-5008-5p, hsa-miR-515-5p, hsa-miR-519e-5p, hsa-miR-575, hsa-miR-6089, hsa-miR-6505-3p, hsa-miR-653-5p, hsa-miR-6724-5p,
hsa-miR-6761-5p, hsa-miR-6765-5p, hsa-miR-6773-5p, hsa-miR-6807-5p, hsa-miR-6864-3p, hsa-miR-873-3p, hsa-miR-874-5p
